Phenotype GeneRIF
Organism: Danio rerio
Source: FishEnrichr
Each entry lists genes linked to the term through PubMed papers that mention both.

ar, npr2, mapk1, mapk3, gper1 (oocyte maturation)
ar, gdf3, bmp15, slc1a2b, dmrt1, rest, foxl2a, ndr1 (oocyte morphogenesis)
org, ifitm1, ifitm5, piwil1, paqr7b, pgr, ca15b, ghrl (oocyte stage IV)
ar, npr2, buc, macf1a, gper1, cers2b, gsdf, kdm2aa (oogenesis)
gnat2, rho, ift88, ift122, arl6, kif3a, cc2d2a, rab8a (opsin transport)
cxcr4b, sema3d, six3a, nrp1a, apc, islr2, cxcl12a (optic chiasm)
mpz, cxcr4b, sema3d, six3a, cxcl12a, lhx2b (optic chiasma development)
cdkn1a, six6b, yap1, gdf6a, wwtr1, lama1, vsx2 (optic cup)
klf6a, sox11a, sox11b, six3a, tbcd, klf7a (optic nerve development)
klf6a, sox11a, sox11b, tbcd, klf7a, rtn4b, spred2b (optic nerve formation)
arhgap18, cxcr4b, lmo2, tp53, gas6, cd164, fbxw7, egfl7 (optic vein)
cdh2, sall4, wnt9a, rxfp2a, grhl3, irf6 (oral epithelium)
gpc4, wnt5b, wls, fam20b, xylt1, wnt9a (ossification involved in bone maturation)
panx3, gpc4, wnt5b, shha, wls, ihha, wnt9a (osteoblast proliferation)
sox10, bmp2b, drc4, nherf1a, fgf5, myh10, adgrg6 (otic epithelium)
cdkn1bb, sox2, atp2b1a, pcsk5b, pcsk5a (otic lateral line neuromast)
pcsk7, tgfb1a, slc26a2, fgf4, camk2g1 (otolith development)
pcsk7, tgfb1a, stm, otol1a, slc26a2, fgf4 (otolith formation)
pcsk7, fgf8a, fgf3, tgfb1a, daw1, oc90, chd7 (otolith organ)
npr2, igf1, ptgs2a, gper1, gsdf (ovarian follicle)
cyp19a1a, zp2.5, zp3, cyp19a1b, vipr2 (ovarian follicle stage II)
a2m2e, chrd, her5, bmp2b, fabp2, ptf1a (pancreas primordium)
septin7b, neurod1, arxa, pax4, gcgra, gcgrb (pancreatic A cell)
met, jag2b, jag1b, fhl1b, sox9b (pancreatic ductal cell)
arxa, nkx6-1, tm4sf4, pax4, nkx6-2, pax6b (pancreatic epsilon cell)
kiss1, kiss2, fgf3, pomca, kiss1ra (pars intermedia)
rigi, 192346, myd88, nod2, nod1 (pattern recognition receptor signaling pathway)
hdac1, nr5a2, barx1, sox9a (pectoral fin cartilage)
rpz, dlx5a, dlx6a, lama5, parp3, and2, and1 (pectoral fin fold)
foxc1a, dkk1b, pax9, fgf24, pax1b, shox, nipblb, tbx5a (pectoral fin morphogenesis)
uxs1, dlx5a, dlx6a, sgcd, sox9a (pectoral girdle)
casp3a, 192346, trim63a, crhb, foxo1a, ppp3ca (peptidase activity)
cyp1a, ahr2, apol1, fgf4, nphs1 (pericardial cavity)
cyp1a, ahr2, cav1, apol1, fgf4, nphs1 (pericardium)
uxs1, ptch2, ptch1, fam20b, xylt1, kif5ba (perichondral bone)
ptch2, ptch1, ext2, fam20b, xylt1, kif5ba (perichondral ossification)
uxs1, ptch2, ptch1, fam20b, xylt1, col2a1a (perichondrium)
tbx15, ihhb, sox4a, lmx1bb, tbx18, ihha (periocular mesenchyme)
sox11a, sox11b, col4a5, tgfb1a, plod3, slit1a, rtn4b (peripheral nervous system axon regeneration)
snap25a, elovl7b, tgfb1a, nsfa, gle1, rtn4b, ndrg4 (peripheral nervous system myelin formation)
